# Difenoconazole CTD 00003609

Organism: Homo sapiens
Source: Enrichr library DSigDB
Set type: genes related to a drug: targets, kinase assay hits, perturbation signatures and literature links
Resource: http://tanlab.ucdenver.edu/DSigDB/DSigDBv1.0/

Genes (12):
AR CYP19A1 ESR1 FOLH1 KLK3 NFE2L2 NKX3-1 NR1H4 NR3C1 PMEPA1 PPARD RXRA
